L5 dorsal root ganglion
Mus musculus, Alliance of Genome Resources curated wild-type expression

Identifier: EMAPA:25168
Parent terms: is a lumbar dorsal root ganglion
Aspect: anatomical structure

Genes expressed here (4):
- Adgrl2 (adhesion G protein-coupled receptor L2): (TS22, RNA in situ) PMID:42105753
- Lin28a (lin-28 homolog A): (TS23, RT-PCR) PMID:30184489; (TS26, RT-PCR) PMID:30184489; 2 more
- Lin28b (lin-28 homolog B): (TS23, RT-PCR) PMID:30184489; (TS27, RT-PCR) PMID:30184489; 2 more
- Tenm3 (teneurin transmembrane protein 3): (TS22, RNA in situ) PMID:42105753
